Organism: Homo sapiens
Source: miEAA, NPInter mature

microRNAs (2):
- hsa-miR-342-3p
- hsa-miR-769-3p

microRNA set: TRMT61A
